# abnormal prostate gland anterior lobe morphology

Organism: Mus musculus
Source: Mouse Genome Informatics, Mammalian Phenotype annotations of single-gene genotypes

any structural anomaly of the rodent prostate lobe that appears as a thin tubular structure, attached to the lesser curvature of the paired seminal vesicles

Genes whose perturbation gives this phenotype (5):
- Bmp4 (bone morphogenetic protein 4): Bmp4<tm1Blh>/Bmp4<+> PMID:9268572
- Elac2 (elaC ribonuclease Z 2): Elac2<em1Afi>/Elac2<em1Afi> PMID:37093546
- Hoxa10 (homeobox A10): Hoxa10<tm1Rilm>/Hoxa10<tm1Rilm> PMID:9915571
- Hoxa13 (homeobox A13): Hoxa13<Hd>/Hoxa13<+> PMID:10210434
- Nkx3-1 (NK3 homeobox 1): Nkx3-1<tm1Hha>/Nkx3-1<+> PMID:10906459; Nkx3-1<tm1Mms>/Nkx3-1<tm1Mms> PMID:10215624; Nkx3-1<tm1Siz>/Nkx3-1<tm1Siz> PMID:11002344

Further genes annotated to more specific terms (11):
- Tgfb2 (transforming growth factor, beta 2)
- Akap12 (A kinase anchor protein 12)
- Ar (androgen receptor)
- Cyp11a1 (cytochrome P450, family 11, subfamily a, polypeptide 1)
- Fkbp4 (FK506 binding protein 4)
- Ahr (aryl-hydrocarbon receptor)
- Foxp3 (forkhead box P3)
- Lhcgr (luteinizing hormone/choriogonadotropin receptor)
- Cyp19a1 (cytochrome P450, family 19, subfamily a, polypeptide 1)
- Srd5a2 (steroid 5 alpha-reductase 2)
- Pten (phosphatase and tensin homolog)

Identifier: MP:0001163
Synonyms: abnormal anterior prostate morphology; abnormal AP morphology; abnormal CG morphology; abnormal coagulating gland morphology
Parent terms: is a abnormal prostate gland morphology
Child terms with annotated genes: small prostate gland anterior lobe (7); absent prostate gland anterior lobe (3); enlarged prostate gland anterior lobe (6)
